Inflammatory disease of mucous membrane
Homo sapiens, DisGeNET, curated associations

UMLS: C0333355
Class: Pathologic Function

Associated genes (8):
- IL1B (interleukin 1 beta): score 0.50; CTD; 1 papers
- CSF2 (colony stimulating factor 2): score 0.30; CTD; 1 papers
- CSF3 (colony stimulating factor 3): score 0.30; CTD; 2 papers
- IL1RN (interleukin 1 receptor antagonist): score 0.30; CTD; 1 papers
- IL10 (interleukin 10): score 0.30; CTD; 1 papers
- MTHFR (methylenetetrahydrofolate reductase): score 0.30; CTD; 1 papers
- TFF3 (trefoil factor 3): score 0.30; CTD; 1 papers
- TGFA (transforming growth factor alpha): score 0.30; CTD; 1 papers
